# Inversion, Chromosome

Organism: Homo sapiens
Source: Harmonizome dataset HuGE Navigator Gene-Phenotype Associations
Set type: phenotype
Association: gene-phenotype associations by automated GWAS curation
Measurement: genetic association by text-mining

Genes (12):
IL1B IL4 CRHR1 NPM1 F8 MAPT F2 IL10 SNTG1 HFE F5 SLITRK1
